# tracheal stenosis

Organism: Rattus norvegicus
Source: Rat Genome Database disease ontology annotations
Evidence codes: IEP expression pattern; ISO sequence orthology

A pathological narrowing of the TRACHEA.

Genes annotated directly (4):
- Drd1 (dopamine receptor D1): IEP PMID:21527662
- Dync2h1 (dynein cytoplasmic 2 heavy chain 1): ISO from ClinVar PMID:19442771
- Rab5c (RAB5C, member RAS oncogene family): ISO from ClinVar PMID:25741868
- Tgfb1 (transforming growth factor, beta 1): susceptibility, ISO PMID:20172396

Identifier: DOID:3227
Synonyms: stenosis of trachea; Tracheal Stenoses
Parent terms: is a tracheal disease
